endothelial cell differentiation (GO:0045446)
Homo sapiens, miEAA, GO Annotations indirect mature

microRNAs (217):
hsa-miR-27a-3p, hsa-miR-941, hsa-miR-29b-3p, hsa-miR-137-3p, hsa-miR-1305, hsa-let-7a-5p, hsa-miR-3613-3p, hsa-miR-6777-5p, hsa-miR-101-3p, hsa-miR-4515, hsa-miR-3151-5p, hsa-miR-192-3p, hsa-miR-615-3p, hsa-miR-4420, hsa-miR-4447, hsa-miR-4282, hsa-miR-6499-3p, hsa-miR-449b-3p, hsa-miR-5001-5p, hsa-miR-26b-5p, hsa-miR-8085, hsa-miR-6808-3p, hsa-miR-4700-3p, hsa-miR-4433a-3p, hsa-miR-92b-3p,
hsa-miR-4677-3p, hsa-miR-20a-5p, hsa-miR-335-5p, hsa-miR-3940-3p, hsa-miR-4292, hsa-miR-152-3p, hsa-miR-4706, hsa-miR-29c-3p, hsa-miR-4745-5p, hsa-miR-200b-3p, hsa-miR-548ay-3p, hsa-miR-1236-3p, hsa-miR-4481, hsa-miR-3178, hsa-miR-4430, hsa-miR-6771-5p, hsa-miR-5003-3p, hsa-miR-526b-3p, hsa-miR-764, hsa-miR-3648, hsa-miR-34c-3p, hsa-miR-548ap-3p, hsa-miR-6889-5p, hsa-miR-181b-2-3p, hsa-miR-589-5p,
hsa-miR-607, hsa-miR-206, hsa-miR-92a-2-5p, hsa-miR-16-5p, hsa-miR-4746-5p, hsa-miR-4472, hsa-miR-7975, hsa-miR-99b-5p, hsa-miR-6883-5p, hsa-miR-29a-3p, hsa-miR-146a-5p, hsa-miR-3934-5p, hsa-miR-519c-3p, hsa-miR-3199, hsa-miR-4501, hsa-miR-7153-5p, hsa-miR-1286, hsa-miR-3689e, hsa-miR-548t-3p, hsa-miR-143-5p, hsa-miR-8063, hsa-miR-4667-3p, hsa-miR-296-3p, hsa-miR-5787, hsa-miR-195-5p,
hsa-miR-6865-3p, hsa-miR-383-5p, hsa-miR-124-3p, hsa-miR-4466, hsa-miR-7109-5p, hsa-miR-4489, hsa-miR-767-5p, hsa-miR-381-5p, hsa-miR-8055, hsa-miR-519a-3p, hsa-miR-152-5p, hsa-miR-125a-3p, hsa-miR-375-3p, hsa-miR-4698, hsa-miR-1913, hsa-miR-4786-3p, hsa-miR-581, hsa-miR-199b-5p, hsa-miR-181b-3p, hsa-miR-3135b, hsa-miR-423-5p, hsa-miR-6090, hsa-miR-873-5p, hsa-miR-548at-3p, hsa-miR-410-3p,
hsa-miR-7152-3p, hsa-miR-4722-5p, hsa-miR-4731-5p, hsa-miR-127-5p, hsa-miR-3175, hsa-let-7b-5p, hsa-miR-7704, hsa-miR-2277-5p, hsa-miR-3620-3p, hsa-miR-505-5p, hsa-miR-4749-5p, hsa-miR-6785-5p, hsa-miR-6885-5p, hsa-miR-6862-3p, hsa-miR-331-3p, hsa-miR-198, hsa-miR-653-3p, hsa-miR-548aa, hsa-miR-367-5p, hsa-miR-6750-3p, hsa-miR-1208, hsa-miR-199a-5p, hsa-miR-519b-3p, hsa-miR-148a-3p, hsa-miR-4498,
hsa-miR-524-5p, hsa-miR-6846-3p, hsa-miR-199a-3p, hsa-miR-486-3p, hsa-miR-4767, hsa-miR-1296-3p, hsa-miR-7973, hsa-miR-675-5p, hsa-miR-3652, hsa-miR-18a-3p, hsa-miR-615-5p, hsa-miR-210-5p, hsa-miR-6760-3p, hsa-miR-1207-3p, hsa-miR-4492, hsa-miR-6731-5p, hsa-miR-324-3p, hsa-miR-200c-3p, hsa-miR-6784-3p, hsa-miR-3663-3p, hsa-miR-145-5p, hsa-miR-4743-3p, hsa-miR-6825-5p, hsa-miR-4799-5p, hsa-miR-4747-5p,
hsa-miR-6852-5p, hsa-miR-143-3p, hsa-miR-149-5p, hsa-miR-6783-5p, hsa-miR-4737, hsa-miR-4524a-3p, hsa-miR-3918, hsa-miR-4283, hsa-miR-4652-3p, hsa-miR-146b-5p, hsa-miR-4728-5p, hsa-miR-93-5p, hsa-miR-185-3p, hsa-miR-3689a-5p, hsa-miR-19b-1-5p, hsa-miR-15b-5p, hsa-miR-3689f, hsa-miR-1203, hsa-miR-21-5p, hsa-miR-148b-3p, hsa-miR-17-3p, hsa-miR-519d-3p, hsa-miR-6824-5p, hsa-miR-26a-5p, hsa-miR-1267,
hsa-miR-3189-3p, hsa-miR-4711-3p, hsa-miR-4749-3p, hsa-miR-6895-5p, hsa-miR-328-5p, hsa-miR-17-5p, hsa-miR-4679, hsa-miR-671-5p, hsa-miR-6859-3p, hsa-miR-6804-5p, hsa-miR-5196-5p, hsa-miR-6746-5p, hsa-miR-34b-3p, hsa-miR-106a-5p, hsa-miR-4505, hsa-miR-1-3p, hsa-miR-20b-5p, hsa-miR-98-5p, hsa-miR-4308, hsa-miR-4652-5p, hsa-miR-1178-3p, hsa-miR-4742-3p, hsa-miR-155-5p, hsa-miR-214-3p, hsa-miR-149-3p,
hsa-miR-8052, hsa-miR-106b-5p, hsa-miR-548as-3p, hsa-miR-450a-1-3p, hsa-miR-762, hsa-miR-6795-5p, hsa-miR-4524b-3p, hsa-miR-3689b-5p, hsa-miR-92a-3p, hsa-miR-6887-5p, hsa-miR-6791-5p, hsa-miR-1295b-3p, hsa-miR-34a-5p, hsa-miR-592, hsa-miR-296-5p, hsa-miR-186-5p, hsa-miR-4480
